Disease: autosomal recessive dyskeratosis congenita 6
Species: Mus musculus
Database: Alliance of Genome Resources disease annotations
Description: A dyskeratosis congenita that has material basis in an autosomal recessive mutation of the PARN gene on chromosome 16p13.12.
Identifier: DOID:0070024
Synonyms: DKCB6
Parent terms: is a Autosomal Recessive Dyskeratosis Congenita
Evidence codes: IEA electronic annotation

Associated genes (1):
- Parn (poly(A)-specific ribonuclease (deadenylation nuclease)): implicated via orthology, IEA based on PARN (Hsa)
